RASSF2
Homo sapiens, Harmonizome dataset Pathway Commons Protein-Protein Interactions

Ras association (RalGDS/AF-6) domain family member 2. This gene encodes a protein that contains a Ras association domain. Similar to its cattle and sheep counterparts, this gene is located near the prion gene. Two alternatively spliced transcripts encoding the same isoform have been reported. [provided by RefSeq, Jul 2008] (NCBI Entrez Gene Database, 9770)

Link: http://www.ncbi.nlm.nih.gov/gene/9770
Set type: interacting protein
Association: protein-protein associations from low-throughput or high-throughput protein-protein interaction data
Measurement: association by data aggregation

Genes (74):
- CDC37 (cell division cycle 37, HSP90 cochaperone)
- UBC (ubiquitin C)
- HDAC6 (histone deacetylase 6)
- YWHAZ (tyrosine 3-monooxygenase/tryptophan 5-monooxygenase activation protein zeta)
- TAOK1 (TAO kinase 1)
- CDK3 (cyclin dependent kinase 3)
- C1QBP (complement C1q binding protein)
- AURKB (aurora kinase B)
- PPP6C (protein phosphatase 6 catalytic subunit)
- LRCH3 (leucine rich repeats and calponin homology domain containing 3)
- LATS1 (large tumor suppressor kinase 1)
- YWHAE (tyrosine 3-monooxygenase/tryptophan 5-monooxygenase activation protein epsilon)
- THAP12 (THAP domain containing 12)
- SLMAP (sarcolemma associated protein)
- PPP6R2 (protein phosphatase 6 regulatory subunit 2)
- LRCH2 (leucine rich repeats and calponin homology domain containing 2)
- ANXA1 (annexin A1)
- YWHAG (tyrosine 3-monooxygenase/tryptophan 5-monooxygenase activation protein gamma)
- KDM1A (lysine demethylase 1A)
- LRCH1 (leucine rich repeats and calponin homology domain containing 1)
- STK4 (serine/threonine kinase 4)
- DOCK6 (dedicator of cytokinesis 6)
- MOB4 (MOB family member 4, phocein)
- RASSF3 (Ras association domain family member 3)
- YWHAB (tyrosine 3-monooxygenase/tryptophan 5-monooxygenase activation protein beta)
- STK3 (serine/threonine kinase 3)
- ACACA (acetyl-CoA carboxylase alpha)
- HRAS (HRas proto-oncogene, GTPase)
- RASSF1 (Ras association domain family member 1)
- RUNDC3B (RUN domain containing 3B)
- MOB1A (MOB kinase activator 1A)
- BIRC6 (baculoviral IAP repeat containing 6)
- TSPYL1 (TSPY like 1)
- SUV39H1 (SUV39H1 histone lysine methyltransferase)
- FGFR1OP2 (FGFR1 oncogene partner 2)
- STRN (striatin)
- ANKRD28 (ankyrin repeat domain 28)
- SAV1 (salvador family WW domain containing protein 1)
- PLK1 (polo like kinase 1)
- AKAP9 (A-kinase anchoring protein 9)
- CALML3 (calmodulin like 3)
- PPP6R1 (protein phosphatase 6 regulatory subunit 1)
- MAP1B (microtubule associated protein 1B)
- KIF2A (kinesin family member 2A)
- MAP1S (microtubule associated protein 1S)
- SPRR2E (small proline rich protein 2E)
- RASSF5 (Ras association domain family member 5)
- STRN4 (striatin 4)
- SNX5 (sorting nexin 5)
- ERC1 (ELKS/RAB6-interacting/CAST family member 1)
- MRPL40 (mitochondrial ribosomal protein L40)
- PRMT6 (protein arginine methyltransferase 6)
- YWHAQ (tyrosine 3-monooxygenase/tryptophan 5-monooxygenase activation protein theta)
- ERLIN2 (ER lipid raft associated 2)
- YWHAH (tyrosine 3-monooxygenase/tryptophan 5-monooxygenase activation protein eta)
- OFD1 (OFD1 centriole and centriolar satellite protein)
- LATS2 (large tumor suppressor kinase 2)
- DOCK7 (dedicator of cytokinesis 7)
- KRAS (KRas proto-oncogene, GTPase)
- KIF2C (kinesin family member 2C)
- RASSF6 (Ras association domain family member 6)
- PRMT3 (protein arginine methyltransferase 3)
- VAPA (VAMP associated protein A)
- STRN3 (striatin 3)
- RAE1 (ribonucleic acid export 1)
- SH3GLB2 (SH3 domain containing GRB2 like, endophilin B2)
- MOB1B (MOB kinase activator 1B)
- DST (dystonin)
- NEB (nebulin)
- PPP6R3 (protein phosphatase 6 regulatory subunit 3)
- CRLF3 (cytokine receptor like factor 3)
- STRIP1 (striatin interacting protein 1)
- RASSF4 (Ras association domain family member 4)
- XPO6 (exportin 6)
